# Smooth muscle cell, Lung

Organism: Mus musculus
Source: CellMarker 2.0
Tissue: Lung
Condition: normal

Marker genes (36):
- Tbx5 (T-box 5): single-cell sequencing (PMID 26600239)
- Acta2 (actin alpha 2, smooth muscle, aorta): review (PMID 30427276); single-cell sequencing (PMID 26600239)
- Mllt3 (myeloid/lymphoid or mixed-lineage leukemia; translocated to, 3): single-cell sequencing (PMID 26600239)
- AC124170.2: single-cell sequencing (PMID 26600239)
- Scara5 (scavenger receptor class A, member 5): single-cell sequencing (PMID 26600239)
- Enc1 (ectodermal-neural cortex 1): single-cell sequencing (PMID 26600239)
- Tpm2 (tropomyosin 2, beta): single-cell sequencing (PMID 26600239)
- Tgfbi (transforming growth factor, beta induced): review (PMID 30427276); single-cell sequencing (PMID 26600239)
- Igf1 (insulin-like growth factor 1): single-cell sequencing (PMID 26600239)
- Gypc (glycophorin C): single-cell sequencing (PMID 26600239)
- Nnat (neuronatin): single-cell sequencing (PMID 26600239)
- Itga9 (integrin alpha 9): single-cell sequencing (PMID 26600239)
- Cd248 (CD248 antigen, endosialin): single-cell sequencing (PMID 26600239)
- Robo1 (roundabout guidance receptor 1): single-cell sequencing (PMID 26600239)
- Myl9 (myosin, light polypeptide 9, regulatory): review (PMID 30427276); single-cell sequencing (PMID 26600239)
- Fstl1 (follistatin-like 1): single-cell sequencing (PMID 26600239)
- Myocd (myocardin): single-cell sequencing (PMID 26600239)
- Synpo2 (synaptopodin 2): single-cell sequencing (PMID 26600239)
- Nt5e (5' nucleotidase, ecto): single-cell sequencing (PMID 26600239)
- Mylk (myosin, light polypeptide kinase): single-cell sequencing (PMID 26600239)
- Rgs2 (regulator of G-protein signaling 2): single-cell sequencing (PMID 26600239)
- Ednrb (endothelin receptor type B): single-cell sequencing (PMID 26600239)
- Mfap2 (microfibrillar-associated protein 2): single-cell sequencing (PMID 26600239)
- Ghr (growth hormone receptor): single-cell sequencing (PMID 26600239)
- Myh11 (myosin, heavy polypeptide 11, smooth muscle): review (PMID 30427276); single-cell sequencing (PMID 26600239)
- Ckb (creatine kinase, brain): single-cell sequencing (PMID 26600239)
- Pdlim3 (PDZ and LIM domain 3): single-cell sequencing (PMID 26600239)
- Mgp (matrix Gla protein): single-cell sequencing (PMID 26600239)
- Mustn1 (musculoskeletal, embryonic nuclear protein 1): single-cell sequencing (PMID 26600239)
- Sms (spermine synthase): single-cell sequencing (PMID 26600239)
- Smpx (small muscle protein, X-linked): single-cell sequencing (PMID 26600239)
- Tagln (transgelin): review (PMID 30427276); single-cell sequencing (PMID 26600239)
- Actg2 (actin, gamma 2, smooth muscle, enteric): review (PMID 30427276); single-cell sequencing (PMID 26600239)
- Pdgfra (platelet derived growth factor receptor, alpha polypeptide): single-cell sequencing (PMID 26600239)
- Iigp1 (interferon inducible GTPase 1): single-cell sequencing (PMID 26600239)
- Nrep (neuronal regeneration related protein): single-cell sequencing (PMID 26600239)

Cell Ontology: CL:0000192
Papers: SINCERA: A Pipeline for Single-Cell RNA-Seq Profiling Analysis. PLoS computational biology 2015 (PMID 26600239) | Building and Regenerating the Lung Cell by Cell. Physiological reviews 2019 (PMID 30427276)
